Organism: Homo sapiens
Source: Enrichr library Rummagene signatures
Set type: gene sets mined from supplementary tables of open-access papers
Resource: https://rummagene.com/

Labelled up (13):
NDNF, AMER1, RGCC, HILPDA, KLHL42, SPTSSA, RUBCNL, MEDAG, FAM221A, EVA1C, AUNIP, MTCL1, CEP112

Set: PMC4388387-pone.0122333.s005.xlsx-270 WTG up-Unnamed 2
Study: PMC4388387
